# LMX1A (LIM homeobox transcription factor 1 alpha)

Organism: Homo sapiens
Source: ChEA3 tissue library, all tissues
Content: genes co-expressed with the factor in samples of this tissue

Co-expressed genes (300):
TPBG EBF3 PTPRO WLS ZFHX4 FOXA2 MTCO3P12 MSX1 ARL6IP1P3 TMSB10 ANKRD36BP1 DMRTA2 NR4A2 FAM229B MTATP8P2 CHCHD3 NBEAL1 COX7BP1 OTX2 RESP18 EPHB2 DYNLL1P3 EN1 TMSB15B SDK2
LGI1 TUBA1C ATP5MC1P7 GAP43 MEST RP11-402G3.5 RPL9 ELAVL4 LRRC77P SHH U2AF1 ZNF765 RP4-613B23.5 LMX1B H4C3 HMGN2P4 CELF4 PLEKHA5 COX7A2 SLIT2 RP11-371E8.4 ATP6V0E1P1 MTATP8P1 TOX3 ATP5MJ
WNT3A KLF2P2 PITX3 WNT1 CETN2 PET100 BEX3 RPL31 TMEM258 SRP14 TMEM132C CNPY1 AC108925.1 VANGL2 TRPM3 MEX3B ELOB H3-3A RPS29 SEZ6L2 RPL41 CHN2 FAM161A STMN2 IGBP1P1
RPL34 ZNRF3 TMSB4XP4 TEKT5 COL4A6 KIAA1549 TEX26 PBX1 HTR2C CIB4 PTMA RPS27 CSRNP3 TMSB15A WNT10B RPL37A KLHL29 APCDD1 RPL7P54 EN2 PRTG MAP6 CFAP276 MID1 CDH2
AC009022.1 COX6C SELENOK UBL5 SOBP CTD-2535L24.2 FGFR2 COMMD6 GDF7 STMN1 RPL36 IFT22 NCAM1 MARCKSL1 NDUFA13 DYNLT2B AC003002.4 RFX4 SMIM26 RPL30 TRAIP PIPSL MORN2 IGDCC3 DDC
ZNF503 WNT2B ATP5PD NREP RBMS1P1 MXRA5Y TMA7 RP11-350E12.5 RP11-301M17.1 PGM2L1 BMP7 OR7E29P CCDC181 DBF4P1 RPL21 GTF2IP1 DNER PKNOX2 NTRK3 CAMTA1 INSC CCDC167 UBE2QL1 SAMD11P1 SNRPD2
MSANTD3-TMEFF1 SPA17 FZD3 SYT17 CIMAP3 OR4F13P AC136616.1 RPL6 NRBF2P4 GABRA2 RP11-411B6.6 COX7A2L ARX AL590235.1 ZNF423 RTN4 COXFA4 ZNF428 PTGES3P1 RP11-79P5.10 LMO4 ADGRL3 ZNF536 XKR4 DIPK2A
DYNC1I2 TNFRSF19 RSPO2 OTX1 RP11-312J18.5 DACH1 COL4A5 RPL11 TUBAP2 RP11-112J1.3 MAP2 FOXP2 SUMO2 MAPT RBX1 ATP5MF POLR2I DYNLRB2 UQCR10 ARHGEF39 NR2F2 CDO1 RPL13A NR2F1 SKIDA1
TUBB4BP3 CTD-2528L19.3 TPRKB MTND2P5 MYL6P2 HSCB PSPN ARMC3 MAP3K13 CFAP144 C14orf132 MTND1P15 RPL7 CBLN2 AC104131.1 CDC20B RPSAP75 ADGRG7 IMMP1L NBPF25P TMEM98 TMEM200C ATP5MF-PTCD1 RPL37 TUBA1A
NKAIN1 DNALI1 RPL35A ROMO1 DUSP8P1 KIF9 IL18BP TENM4 MLF1 LRRN2 PTTG2 DPCD RTN3P1 RFX3 SORCS2 HSP90AA2P GSTA3 FRS3 ANKRD66 CBLN1 SOX4 AC004953.1 ATP5MC2 FUNDC2P2 TCF12
AC004158.1 RP11-402K9.1 SLC51A RPS11P7 UBE2T AC109829.2 RP11-864I4.1 DNAAF19 AC009413.2 AC066615.1 SSBP3 CFAP126 CCNI AC110299.5 RP11-365H23.1 BASP1 SPC25 KREMEN1 PFDN5 NTN1 HES1 ATP5F1E ELAVL2 CCDC184 AC136352.2
TSACC RPS8P6 SBK1 SNURF RPS14 GET1 SARNP GRIN3B TSHZ2 CYP27C1 HNRNPA1 AKAP14 RP11-310N16.1 ZCCHC17 RP1-169K13.3 MAGI2 NTM MED15P9 RP11-42O15.2 ATP5MG SCN3A NHLH2 SEM1 AC019109.1 NME6
